# cellular response to type II interferon

Organism: Homo sapiens
Source: Gene Ontology annotations
Aspect: biological process
Evidence codes: IBA biological aspect of ancestor; IDA direct assay; IEA electronic annotation; IEP expression pattern; IMP mutant phenotype; ISS sequence or structural similarity

Any process that results in a change in state or activity of a cell (in terms of movement, secretion, enzyme production, gene expression, etc.) as a result of an interferon-gamma stimulus. Interferon gamma is the only member of the type II interferon found so far.

Genes annotated directly (39):
- ACOD1 (aconitate decarboxylase 1): involved in, ISS
- AIF1 (allograft inflammatory factor 1): involved in, IEP (occurs in vascular associated smooth muscle cell) PMID:9614071; ISS
- AQP4 (aquaporin 4): involved in, IDA PMID:17645239
- CALM1 (calmodulin 1): involved in, IDA (part of positive regulation of receptor signaling pathway via JAK-STAT) PMID:11972023
- CAMK2A (calcium/calmodulin dependent protein kinase II alpha): involved in, IDA (part of positive regulation of receptor signaling pathway via JAK-STAT) PMID:11972023; IDA PMID:40281343
- CASP1 (caspase 1): involved in, IMP PMID:11536016
- CCL2 (C-C motif chemokine ligand 2): involved in, IEP (occurs in glomerular mesangial cell) PMID:9407497; ISS
- CCL3 (C-C motif chemokine ligand 3): involved in, IEP (occurs in glomerular mesangial cell) PMID:9407497
- CCL5 (C-C motif chemokine ligand 5): involved in, IEP (occurs in glomerular mesangial cell) PMID:9407497
- CD200 (CD200 molecule): involved in, IDA (occurs in macrophage) PMID:26670206
- CD47 (CD47 molecule): involved in, ISS (occurs in brain microvascular endothelial cell)
- CD58 (CD58 molecule): involved in, IDA PMID:19109405
- CRIPTO (cripto, EGF-CFC family member): involved in, IDA PMID:17720976
- DAPK1 (death associated protein kinase 1): involved in, IDA PMID:18995835; IEA
- DAPK3 (death associated protein kinase 3): involved in, IDA PMID:18995835; IEA
- EPRS1 (glutamyl-prolyl-tRNA synthetase 1): involved in, IDA PMID:15479637; IEA
- FCAR (Fc alpha receptor): involved in, IDA PMID:25339672
- GAPDH (glyceraldehyde-3-phosphate dehydrogenase): involved in, IDA PMID:15479637
- GBP1 (guanylate binding protein 1): involved in, IDA PMID:17266443; IDA PMID:21151871; IBA
- GBP2 (guanylate binding protein 2): involved in, IDA PMID:17266443; IBA
- GBP3 (guanylate binding protein 3): involved in, IBA
- GBP4 (guanylate binding protein 4): involved in, IEP PMID:17266443; IBA
- GBP5 (guanylate binding protein 5): involved in, IEP PMID:17266443; IBA
- GBP6 (guanylate binding protein family member 6): involved in, ISS (occurs in macrophage); IBA
- GBP7 (guanylate binding protein 7): involved in, IBA
- HLA-DPA1 (major histocompatibility complex, class II, DP alpha 1): involved in, IDA PMID:8568247
- IL12RB1 (interleukin 12 receptor subunit beta 1): involved in, IDA PMID:12023369
- IRF8 (interferon regulatory factor 8): involved in, IDA PMID:25122610; IEA
- LGALS9 (galectin 9): involved in, IDA (occurs in mesenchymal stem cell) PMID:23817958
- PDE12 (phosphodiesterase 12): involved in, IDA PMID:15231837
- PIM1 (Pim-1 proto-oncogene, serine/threonine kinase): involved in, IDA PMID:37797010
- RPL13A (ribosomal protein L13a): involved in, IDA PMID:15479637; IEA
- SIRPA (signal regulatory protein alpha): involved in, ISS (occurs in brain microvascular endothelial cell)
- SLC26A6 (solute carrier family 26 member 6): involved in, IDA PMID:18655181
- STAT1 (signal transducer and activator of transcription 1): involved in, IDA (part of cell surface receptor signaling pathway via JAK-STAT) PMID:11972023; IDA PMID:23386060
- SYNCRIP (synaptotagmin binding cytoplasmic RNA interacting protein): involved in, IDA PMID:15479637
- TLR2 (toll like receptor 2): involved in, IDA PMID:11672593
- TLR4 (toll like receptor 4): involved in, IDA PMID:11672593
- WNT5A (Wnt family member 5A): involved in, IEP PMID:18174455

Genes annotated directly: involved in, IEA (7):
- CLDN1 (claudin 1)
- FASLG (Fas ligand)
- RPS6KB1 (ribosomal protein S6 kinase B1)
- EDN1 (endothelin 1)
- TNF (tumor necrosis factor)
- ADAMTS13 (ADAM metallopeptidase with thrombospondin type 1 motif 13)
- ASS1 (argininosuccinate synthase 1)

Further genes annotated to more specific terms (12):
- IFNG (interferon gamma)
- HCK (HCK proto-oncogene, Src family tyrosine kinase)
- RAF1 (Raf-1 proto-oncogene, serine/threonine kinase)
- JAK1 (Janus kinase 1)
- SP100 (SP100 nuclear body protein)
- TP53 (tumor protein p53)
- IFNGR2 (interferon gamma receptor 2)
- JAK2 (Janus kinase 2)
- IFNGR1 (interferon gamma receptor 1)
- TYK2 (tyrosine kinase 2)
- CIITA (class II major histocompatibility complex transactivator)
- IRF1 (interferon regulatory factor 1)

Identifier: GO:0071346
Synonyms: cellular response to immune interferon
Parent terms: is a response to type II interferon; is a cellular response to cytokine stimulus
Child terms with annotated genes: type II interferon-mediated signaling pathway (13)
